Berylliosis
Homo sapiens, Harmonizome dataset DISEASES Text-mining Gene-Disease Association Evidence Scores 2025

A pneumoconiosis that involves allergic response located_in lungs caused by inhalation of beryllium compounds. (Human Disease Ontology, DOID_10322)

Set type: disease
Association: gene-disease associations from automated text-mining of biomedical literature
Measurement: association by text-mining

Genes (40):
- C5orf15 (chromosome 5 open reading frame 15)
- HLA-DPB1 (major histocompatibility complex, class II, DP beta 1)
- HLA-DPA1 (major histocompatibility complex, class II, DP alpha 1)
- ACE (angiotensin I converting enzyme)
- CD4 (CD4 molecule)
- HLA-DRB1 (major histocompatibility complex, class II, DR beta 1)
- SYNGR1 (synaptogyrin 1)
- RTF1 (RTF1 homolog, Paf1/RNA polymerase II complex component)
- IFNG (interferon gamma)
- PTH (parathyroid hormone)
- CDRT4 (CMT1A duplicated region transcript 4)
- CD8A (CD8 subunit alpha)
- CHIT1 (chitinase 1)
- TNFRSF25 (TNF receptor superfamily member 25)
- IL2 (interleukin 2)
- TNF (tumor necrosis factor)
- TMEM68 (transmembrane protein 68)
- SFTPD (surfactant protein D)
- TVP23C (trans-golgi network vesicle protein 23 homolog C)
- TVP23C-CDRT4 (TVP23C-CDRT4 readthrough)
- CCT5 (chaperonin containing TCP1 subunit 5)
- CYP24A1 (cytochrome P450 family 24 subfamily A member 1)
- HLA-DQB1 (major histocompatibility complex, class II, DQ beta 1)
- P2RY11 (purinergic receptor P2Y11)
- HLA-DQA1 (major histocompatibility complex, class II, DQ alpha 1)
- CCT2 (chaperonin containing TCP1 subunit 2)
- POMC (proopiomelanocortin)
- PPAN-P2RY11 (PPAN-P2RY11 readthrough)
- CTTNBP2NL (CTTNBP2 N-terminal like)
- TMEM43 (transmembrane protein 43)
- HLA-DMA (major histocompatibility complex, class II, DM alpha)
- TFDP3 (transcription factor Dp family member 3)
- BTNL2 (butyrophilin like 2)
- PITRM1 (pitrilysin metallopeptidase 1)
- COL11A2 (collagen type XI alpha 2 chain)
- HLA-DQA2 (major histocompatibility complex, class II, DQ alpha 2)
- GSTO1 (glutathione S-transferase omega 1)
- MUC1 (mucin 1, cell surface associated)
- PLXNA3 (plexin A3)
- IL23R (interleukin 23 receptor)
